Golovinomyces orontii: curated Gene Ontology annotations
Source: UniProt-GOA
Evidence codes: IPI physical interaction

protein binding (molecular function, GO:0005515)
- OEC45 (Effector protein OEC45): enables, IPI with UniProtKB:Q93Z00 (occurs in nucleus) PMID:25211078
